# high-affinity nickel cation transmembrane transporter activity

Organism: Aspergillus nidulans FGSC A4
Source: Gene Ontology annotations
Aspect: molecular function
Evidence codes: IBA biological aspect of ancestor

Catalysis of the high-affinity transfer of nickel (Ni) cations from one side of a membrane to the other. In high-affinity transport the transporter is able to bind the solute even if it is only present at very low concentrations.

Genes annotated directly (1):
- ANIA_06115 (HoxN/HupN/NixA family nickel/cobalt transporter): enables, IBA

Identifier: GO:0044750
Parent terms: is a nickel cation transmembrane transporter activity
